# purine nucleoside biosynthetic process

Organism: Mus musculus
Source: Gene Ontology annotations
Aspect: biological process
Evidence codes: ISO sequence orthology

The chemical reactions and pathways resulting in the formation of any purine nucleoside, one of a family of organic molecules consisting of a purine base covalently bonded to a sugar ribose (a ribonucleoside) or deoxyribose (a deoxyribonucleoside).

Genes annotated directly (1):
- Adss1 (adenylosuccinate synthase 1): involved in, ISO

Further genes annotated to more specific terms (8):
Ada, Adk, Ak1, Aprt, Hprt1, Mapda, Nt5e, Pgm2

Identifier: GO:0042451
Synonyms: purine nucleoside anabolism; purine nucleoside biosynthesis; purine nucleoside formation; purine nucleoside synthesis
Parent terms: is a nucleoside biosynthetic process; is a purine nucleoside metabolic process; is a purine-containing compound biosynthetic process
Child terms with annotated genes: purine ribonucleoside biosynthetic process (8)
